# Highly expressed in Embryonic stem cell H7

Organism: Mus musculus
Source: miEAA, Cellular miRNAome Highly expressed mature

microRNAs (11):
- mmu-miR-30d-5p
- mmu-miR-191-5p
- mmu-miR-22-3p
- mmu-miR-26a-5p
- mmu-miR-27a-3p
- mmu-miR-92a-3p
- mmu-miR-143-3p
- mmu-miR-10a-5p
- mmu-miR-99b-5p
- mmu-miR-133a-3p
- mmu-miR-148a-3p
